Organism: Homo sapiens
Source: DisGeNET, all sources
Class: Congenital Abnormality

Score 0.3 or more (2):
- RPSA (ribosomal protein SA)
- NKX2-5 (NK2 homeobox 5)

Score below 0.1, mostly text-mined (16):
- APOA1 (apolipoprotein A1)
- CDS1 (CDP-diacylglycerol synthase 1)
- CRP (C-reactive protein)
- ICAM1 (intercellular adhesion molecule 1)
- IL1B (interleukin 1 beta)
- MMP3 (matrix metallopeptidase 3)
- MMP9 (matrix metallopeptidase 9)
- MTHFR (methylenetetrahydrofolate reductase)
- RPS19 (ribosomal protein S19)
- CCL2 (C-C motif chemokine ligand 2)
- CCL3 (C-C motif chemokine ligand 3)
- SELE (selectin E)
- ADIPOQ (adiponectin, C1Q and collagen domain containing)
- RNF213 (ring finger protein 213)
- MIRLET7B (microRNA let-7b)
- MIR499A (microRNA 499a)

Disease: Splenic Hypoplasia
UMLS: C0685889
